# meiotic spindle organization

Organism: Homo sapiens
Source: Gene Ontology annotations
Aspect: biological process
Evidence codes: IBA biological aspect of ancestor; IEA electronic annotation; ISS sequence or structural similarity

A process that is carried out at the cellular level which results in the assembly, arrangement of constituent parts, or disassembly of the microtubule spindle during a meiotic cell cycle.

Genes annotated directly (5):
- AURKA (aurora kinase A): involved in, IEA
- MOS (MOS proto-oncogene, serine/threonine kinase): involved in, ISS (happens during female meiosis II); IEA
- TUBG2 (tubulin gamma 2): involved in, IBA
- KATNAL2 (katanin catalytic subunit A1 like 2): involved in, IBA
- TUBG1 (tubulin gamma 1): involved in, ISS; IBA; IEA

Further genes annotated to more specific terms (10):
- DCAF13 (DDB1 and CUL4 associated factor 13)
- DDB1 (damage specific DNA binding protein 1)
- GOLGA2 (golgin A2)
- NDC80 (NDC80 kinetochore complex component)
- PTEN (phosphatase and tensin homolog)
- SKA1 (spindle and kinetochore associated complex subunit 1)
- SKA2 (spindle and kinetochore associated complex subunit 2)
- SKA3 (spindle and kinetochore associated complex subunit 3)
- TUBB8 (tubulin beta 8 class VIII)
- WASHC5 (WASH complex subunit 5)

Identifier: GO:0000212
Synonyms: meiotic spindle organisation; spindle organization during meiosis
Parent terms: is a spindle organization; is a meiotic cell cycle process
Child terms with annotated genes: meiotic spindle assembly (10)
